Relations of Homo sapiens IHO1 in curated interaction databases, through Pathway Commons

IHO1 interacts with ABI2 (IntAct/BioGRID) [PMID 21516116, 25416956, 29892012, 32296183]; ABI3 (IntAct/BioGRID) [PMID 32296183]; ADAMTS12 (IntAct/BioGRID) [PMID 32296183]; AIRIM (IntAct/BioGRID) [PMID 25416956, 32296183]; AQP1 (IntAct/BioGRID) [PMID 25416956]; ARHGEF9 (IntAct/BioGRID) [PMID 27107012]; ATN1 (IntAct) [PMID 32814053]; ATP6V0D1 (IntAct/BioGRID) [PMID 27107012]; BCL6 (IntAct/BioGRID) [PMID 27107012]; BOLA2 (BioGRID) [PMID 32296183]; BOLA2B (BioGRID) [PMID 32296183]; CARD9 (IntAct/BioGRID) [PMID 25416956, 32296183]; CCDC120 (IntAct/BioGRID) [PMID 32296183]; CCDC57 (IntAct/BioGRID) [PMID 32296183]; CDC23 (IntAct/BioGRID) [PMID 25416956, 32296183]; CFAP206 (IntAct/BioGRID) [PMID 32296183]; COX5B (IntAct/BioGRID) [PMID 21516116, 25416956]; DGCR6 (BioGRID) [PMID 24722188]; DVL2 (IntAct/BioGRID) [PMID 27107012]; DYNLL1 (IntAct/BioGRID) [PMID 25416956, 32296183]; DYNLL2 (IntAct/BioGRID) [PMID 25416956]; EAF2 (IntAct/BioGRID) [PMID 27107012]; EFHC1 (IntAct/BioGRID) [PMID 25910212]; EXOC8 (IntAct/BioGRID) [PMID 32296183]; FAM114A1 (BioGRID) [PMID 33961781].
IHO1 interacts with FAM124A (IntAct/BioGRID) [PMID 25416956]; FAM124B (IntAct/BioGRID) [PMID 32296183]; FANCG (IntAct/BioGRID) [PMID 27107012]; FANCL (IntAct/BioGRID) [PMID 25416956]; FASLG (IntAct/BioGRID) [PMID 32296183]; FHL3 (IntAct/BioGRID) [PMID 27107012]; FKBP6 (IntAct/BioGRID) [PMID 25416956, 25910212, 29892012, 31515488]; GEM (IntAct/BioGRID) [PMID 32296183]; GLRX3 (IntAct/BioGRID) [PMID 27107012]; GLYCTK (IntAct/BioGRID) [PMID 32296183]; GOLGA2 (IntAct/BioGRID) [PMID 27107012]; GRAP2 (IntAct/BioGRID) [PMID 27107012]; GYS1 (IntAct/BioGRID) [PMID 25416956, 32296183]; H2BC12L (IntAct/BioGRID) [PMID 30021884]; HEXIM2 (IntAct/BioGRID) [PMID 25416956]; HHIPL1 (BioGRID) [PMID 33961781]; HINFP (IntAct/BioGRID) [PMID 21516116]; IQUB (IntAct/BioGRID) [PMID 25416956, 31515488]; KANK2 (IntAct/BioGRID) [PMID 25416956, 32296183]; KIF9 (IntAct/BioGRID) [PMID 32296183]; KIFC3 (IntAct/BioGRID) [PMID 32296183]; KLC3 (IntAct/BioGRID) [PMID 25416956]; KLHL11 (IntAct/BioGRID) [PMID 32296183]; KLK6 (IntAct) [PMID 32814053]; LMO2 (IntAct/BioGRID) [PMID 25416956, 32296183].
IHO1 interacts with LNX1 (IntAct/BioGRID) [PMID 32296183]; LONRF1 (IntAct/BioGRID) [PMID 25416956, 32296183]; MAGEB4 (IntAct/BioGRID) [PMID 32296183]; MAGOHB (IntAct/BioGRID) [PMID 32296183]; MAPK9 (IntAct/BioGRID) [PMID 32296183]; MID2 (IntAct/BioGRID) [PMID 32296183]; MRFAP1L1 (IntAct/BioGRID) [PMID 25416956, 27107012]; MVP (BioGRID) [PMID 24722188]; MYO15B (IntAct/BioGRID) [PMID 25416956, 32296183]; NEK6 (IntAct/BioGRID) [PMID 25416956, 32296183]; NFKBID (IntAct/BioGRID) [PMID 32296183]; NGB (IntAct/BioGRID) [PMID 25416956, 32296183]; PICK1 (IntAct/BioGRID) [PMID 32296183]; POLR1C (IntAct/BioGRID) [PMID 25416956]; PRKAB2 (IntAct/BioGRID) [PMID 24722188, 25416956, 27107012]; PRR34 (IntAct/BioGRID) [PMID 32296183]; RABGEF1 (IntAct/BioGRID) [PMID 32296183]; RAD51D (IntAct/BioGRID) [PMID 25910212, 32296183]; RHOBTB3 (IntAct/BioGRID) [PMID 32296183]; RUNX1T1 (IntAct/BioGRID) [PMID 25416956, 32296183]; SDCBP (IntAct/BioGRID) [PMID 25416956]; SMARCB1 (IntAct/BioGRID) [PMID 27229929]; STK25 (IntAct/BioGRID) [PMID 25416956]; TNS2 (IntAct/BioGRID) [PMID 27107012]; TRIM14 (IntAct/BioGRID) [PMID 32296183].
IHO1 interacts with TRIM42 (IntAct/BioGRID) [PMID 25416956]; TTC19 (IntAct/BioGRID) [PMID 25416956, 32296183]; USP2 (IntAct/BioGRID) [PMID 25416956]; USP20 (IntAct/BioGRID) [PMID 25416956, 32296183]; ZGPAT (BioGRID) [PMID 21516116]; ZKSCAN3 (IntAct/BioGRID) [PMID 32296183]; ZNF417 (IntAct/BioGRID) [PMID 32296183]; ZNF688 (BioGRID) [PMID 26871637]; ZNF785 (BioGRID) [PMID 26871637].
IHO1 is in a complex with MEI4 (IntAct) [PMID 14681455, 27723721, 31704776]; REC114 (IntAct) [PMID 14681455, 27723721, 31704776].